mixed connective tissue disease
Saccharomyces cerevisiae S288C, Alliance of Genome Resources disease annotations

A collagen disease that is considered an overlap of three diseases, systemic lupus erythematosus, scleroderma, and polymyositis with very high titers of circulating antinuclear antibody to a ribonucleoprotein antigen.

Identifier: DOID:3492
Synonyms: connective tissue disease overlap syndrome; MCTD; mixed collagen vascular disease; Sharp Syndrome
Parent terms: is a autoimmune disease of musculoskeletal system; is a syndrome; is a primary immunodeficiency disease; is a collagen disease
Evidence codes: IEA electronic annotation; ISS sequence or structural similarity

Associated genes (3):
- SMB1 (mRNA splicing protein SMB1): implicated via orthology, IEA based on SNRPB (Hsa)
- SNP1 (U1 snRNP complex subunit SNP1): implicated, ISS based on SNRNP70 (Hsa) PMID:34140531
- YHC1 (Yhc1p): implicated via orthology, IEA based on SNRPC (Hsa)
